Organism: Homo sapiens
Source: DSigDB
Evidence: approved drug, PubChem bioassay activity

Targets (20):
- AKR1C1 (aldo-keto reductase family 1 member C1): IC50 1.8 uM
- AKR1C2 (aldo-keto reductase family 1 member C2): IC50 4.1 uM
- AKR1C3 (aldo-keto reductase family 1 member C3): IC50 0.3 uM
- ALDH1A1 (aldehyde dehydrogenase 1 family member A1): Potency 31.6228 uM
- AR (androgen receptor): Ki 0.0029 uM; IC50 0.0061 uM; EC50 0.0061 uM; Potency 0.0086 uM
- CFTR (CF transmembrane conductance regulator)
- CYP2C19 (cytochrome P450 family 2 subfamily C member 19): IC50 2.0 uM
- CYP3A4 (cytochrome P450 family 3 subfamily A member 4): Potency 15.8489 uM
- ERG (ETS transcription factor ERG): Potency 25.1189 uM
- ESR1 (estrogen receptor 1): IC50 0.924 uM; EC50 0.924 uM
- ESR2 (estrogen receptor 2): IC50 0.924 uM; EC50 0.924 uM
- NFE2L2 (NFE2 like bZIP transcription factor 2): Potency 0.1836 uM; Potency 0.2593 uM; Ratio Potency (uM) 27.2783 uM; Potency 27.306 uM
- NPSR1 (neuropeptide S receptor 1): Potency 2.5119 uM
- NR3C1 (nuclear receptor subfamily 3 group C member 1): IC50 0.01 uM; EC50 0.01 uM; Ki 0.0132 uM; IC50 0.019 uM
- NR3C2 (nuclear receptor subfamily 3 group C member 2): IC50 1.197 uM
- PGR (progesterone receptor): EC50 0.0001 uM; EC50 0.00012 uM; EC50 0.00015 uM; Ki 0.00034 uM
- PRKN (parkin RBR E3 ubiquitin protein ligase): Potency 31.6228 uM
- RORC (RAR related orphan receptor C): Potency 16.7855 uM
- SHBG (sex hormone binding globulin): Kd 0.63096 uM
- TDP1 (tyrosyl-DNA phosphodiesterase 1): Potency 16.3601 uM; Potency 18.3564 uM

Compound: Medroxyprogesterone acetate
